Gene set: DPM2
Species: Homo sapiens
Database: Harmonizome dataset Pathway Commons Protein-Protein Interactions
Description: dolichyl-phosphate mannosyltransferase polypeptide 2, regulatory subunit. Dolichol-phosphate mannose (Dol-P-Man) serves as a donor of mannosyl residues on the lumenal side of the endoplasmic reticulum (ER). Lack of Dol-P-Man results in defective surface expression of GPI-anchored proteins. Dol-P-Man is synthesized from GDP-mannose and dolichol-phosphate on the cytosolic side of the ER by the enzyme dolichyl-phosphate mannosyltransferase. The protein encoded by this gene is a hydrophobic protein that contains 2 predicted transmembrane domains and a putative ER localization signal near the C terminus. This protein associates with DPM1 in vivo and is required for the ER localization and stable expression of DPM1 and also enhances the binding of dolichol-phosphate to DPM1. [provided by RefSeq, Jul 2008] (NCBI Entrez Gene Database, 8818)
Link: http://www.ncbi.nlm.nih.gov/gene/8818
Set type: interacting protein
Association: protein-protein associations from low-throughput or high-throughput protein-protein interaction data
Measurement: association by data aggregation

Genes (10):
HLA-DMB, PIGC, MAX, DPM3, MYC, PIGA, DPM1, VKORC1, PIGP, HNF4A
